Organism: Rattus norvegicus
Source: Gene Ontology annotations
Aspect: biological process
Evidence codes: IMP mutant phenotype; ISO sequence orthology; ISS sequence or structural similarity

Genes annotated directly (4):
- Pfkfb1 (6-phosphofructo-2-kinase/fructose-2,6-biphosphatase 1): involved in, IMP PMID:16980436
- Park7 (Parkinsonism associated deglycase): involved in, ISO
- Ins2 (insulin 2): involved in, ISO
- Per2 (period circadian regulator 2): involved in, ISS; ISO

GO term: lactate biosynthetic process
The chemical reactions and pathways resulting in the formation of lactate, the anion of lactic acid.
Identifier: GO:0019249
Synonyms: lactate anabolism; lactate biosynthesis; lactate formation; lactate synthesis
Parent terms: is a lactate metabolic process; is a monocarboxylic acid biosynthetic process
